Cynictis penicillata: curated Gene Ontology annotations
Source: UniProt-GOA
Evidence codes: ISS sequence or structural similarity

NADH dehydrogenase (ubiquinone) activity (molecular function, GO:0008137)
- MT-ND2 (NADH-ubiquinone oxidoreductase chain 2): enables, ISS

mitochondrial electron transport, NADH to ubiquinone (biological process, GO:0006120)
- MT-ND2: involved in, ISS

mitochondrial respiratory chain complex I assembly (biological process, GO:0032981)
- MT-ND2: involved in, ISS

mitochondrial inner membrane (cellular component, GO:0005743)
- MT-ND2: located in, ISS
